Organism: Nakaseomyces glabratus CBS 138
Source: Gene Ontology annotations
Aspect: cellular component
Evidence codes: IEA electronic annotation

Genes annotated directly (1):
- HDA1 (histone deacetylase HDA1): part of, IEA

GO term: SHREC complex
A histone deacetylase complex that contains a core of four proteins -- Clr1, Clr2, Clr3, and Mit1 in fission yeast -- and localizes to all heterochromatic regions in the genome as well as some euchromatic sites. The complex is involved in regulating nucleosome positioning to assemble higher-order chromatin structures.
Identifier: GO:0070824
Synonyms: Snf2/HDAC containing repressor complex; Snf2/Hdac repressive complex
Parent terms: is a NuRD complex
